ADNP (activity dependent neuroprotector homeobox)
Homo sapiens, ChEA3 tissue library, all tissues

Content: genes co-expressed with the factor in samples of this tissue

Co-expressed genes (300):
SRSF6, TMEM33, BAG4, C6orf62, CASP2, TBL1XR1, SRGAP2B, CAPZA1, ZNF286A, LSM12, EIF2S3, TIAL1, NAA15, TRA2A, SAR1A, PTBP2, ETNK1, CNOT9, ANKRD10, TLK1, SBNO1, HNRNPH1, MMS22L, ARID2, EIF4E,
PDS5B, MIER1, PPP1CB, THUMPD1, STRN3, BROX, DCUN1D4, ANKRD40, TRIM59, SRSF3, ENAH, MTHFD2P1, DCLRE1C, SET, TMTC3, MORF4L1, SLC30A7, PARD6B, GAN, RRP15, FAM117B, DNMT3A, EFR3B, NHSL1, RAD52,
PCNX2, ANP32E, CSNK1A1, FAM76A, WNT3, USP22, C18orf54, PAFAH1B2, BCL10, TTC39C, OCLN, SLX4IP, AEBP2, CARMIL1, DCUN1D1, SERINC5, TMEM41B, POGZ, SKIL, PDGFA, SUGT1, ZNF66, RO60, CBX5, ZNF660,
ELOVL6, TMEM209, TOR1AIP2, SENP5, RSKR, THAP5, FANCD2, NUDT19, CHP1, LCOR, GBP1P1, LCLAT1, EYA3, ZFX, CDKL1, TSPYL1, ZNF286B, CSNK2A2, PAN3, DCUN1D3, FMR1, MAPK1IP1L, IAH1, ARF6, PPP6R3,
ATRX, DPYSL2, MARVELD2, BARD1, RPP30, MARCKS, ZNF121, SCUBE1, NUP43, RBBP4, KNTC1, SKIDA1, CEP95, MDM4, RAP2C, UBE4A, DR1, DAAM1, IP6K3, CNTNAP2, PCDHB1, RP4-635E18.9, PPM1N, EXOSC6, MIR1915HG,
AGO1, FAM171B, WTAP, HELLS, STON2, CCNC, UBE2G1, CSTF1, CBR4, RNF217, TP53BP1, PCMTD2, TGFBR1, MARCHF6, UBTFL11, BCL11A, SUZ12P1, DCP2, PPP3CA, KLHL28, CTD-2311M21.2, UBE2V1, SOX5, SEMA3A, SOX4,
ZNF557, PER2, PRPF18, ABC7-42418200C9.1, AASS, TMED4, TRIM72, NFIA, RAB33B, SRGAP2C, WNK3, NUP50, OPN1SW, ING3, NOCT, LRRC37A, ZNF93, RPS3AP46, ALG14, ZNF451, SRSF10, PHACTR2, NR6A1, TIA1, KANSL1L,
RP11-123C21.2, POGLUT1, TCERG1, SHISA2, IGDCC4, HMGN1P14, MYO3B, GPATCH2, EAF1, SALL4, CACUL1, GFM2, PIAS2, MRPL42, ZNF891, SPMIP5, NUP155, ZNG1E, DNAJC3, ZNF578, UBA6, SGPL1, GTF2E1, WDHD1, C1orf174,
KLLN, PGGT1B, TTC19, DHX36, SLC39A9, ZNF280B, FNIP1, CWC27, MGA, CDC42BPA, PIAS1, ZNF652, VSIG10, RPS14P4, ZIC2, SMAD2, INO80D, MRE11, RBBP5, ACVR2A, YWHAE, NFIB, DNAJA2, AC002429.5, USP31,
TXLNA, ZBTB20, R3HDM2, ZDHHC13, ARL17B, CA14, UBTFL9, RNASEH2B, PRXL2C, MTPAP, SKA1, TULP4, CXADR, TRIM45, THRAP3, BEND3, TMEM68, ZNF717, RANBP17, RP11-503N18.5, SYNJ2BP, ZNF462, ZNF605, FUBP1, KIAA1210,
ZNF814, EFNA5, RAP1GDS1, MIDEAS, SENP2, TNRC6B, ARFGEF1, MARCKSL1P2, RP11-113D6.10, HMGB1, NUP107, ZNF658B, SMAD9, PRDM5, AC144530.1, MMP16, ZNF106, ZNF518B, TBC1D24, MIMS1, GPR85, PTEN, CD47, RP11-93O17.2, SOX11,
SPICE1, RAP2B, HUNK, RP1-34L19.1, WDR43, WBP2NL, CA6, PPP1R12A, AC022182.2, MEIOC, CHST5, THOC2, TFAP2C, RP11-611O2.3, UBE2W, ZNF626, EMX2, RHD, VASH2, PGM3, AFMID, YWHAZ, PRELID3B, C3orf70, STXBP4
